Organism: Homo sapiens
Source: ChEA3 tissue library, pancreas
Content: genes co-expressed with the factor in samples of this tissue

Co-expressed genes (300):
ZNF286A, ZNF35, SMARCAD1, NFXL1, RP11-366M4.11, ABHD17B, ZFX, SP3, MYNN, KLHL7, ZNF699, SP4, PPM1D, SIKE1, ZNF564, ZNF222, IREB2, KANSL2, H4C1, MTERF1, ZNF79, TET1, ZNF518B, ZNF625, ZNF613,
ZNF624, HACE1, ZNF649, AKIRIN1, ZNF615, ZNF134, ZNF253, ZNF644, TASP1, POLR3F, AC000367.1, HOMER1, OBI1, ZKSCAN2, ZNF211, HYCC1, RBM12B, TLK2, ZNF230, NADK2, SCFD1, H2AC7, MAP2K4, RLF, ZNF597,
MARCHF7, AGTPBP1, MAPK6, TBCEL, HNRNPA1P11, ZNF415, ZBTB1, SAR1A, ZNF418, GDI2, ZSCAN20, ZNF813, SMAD5, CAMK2D, ASTE1, PLD5, RP11-613M10.8, BLTP3B, RNF138, RP11-15H20.8, USP27X, SPAST, ZNF852, C3orf38, EXOC6B,
MEX3C, NAA35, TRIM23, CDK8, SCYL2, NMD3, FAM169A, TRMT5, ZNF627, CLPX, SOCS4, WDR43, ZNF410, ZNF124, RMDN2, ZIK1, MSH6, UBA6, ACVR2B, RO60, ZBTB10, MIS12, SNX30, COP1, GLYATL1,
RIC1, RNF152, PANK3, CCNJ, ZNF286B, THRAP3, SMARCA5, HDX, NBAS, POLR2M, N4BP2, CASP3, DDX20, PARG, RP11-18B3.2, PRTG, ZNF180, TMEM117, ATP5F1A, H3C4, FOXO3B, SESN3, SUB1P2, CARNMT1, WAPL,
MIER3, ARHGAP5, PPP3CC, H1-5, BZW1P2, TMEM167A, HSF2, RP11-235P11.1, ZRANB1, OSBPL11, FBXO30, HAUS6, KRABD4, ZBTB33, CTC-559E9.13, CCSAP, RIOK2, SNX2, CNOT8, APOBEC4, LRP6, PIKFYVE, ZNF71, CSNK1G1, ALS2,
SMG8, H2AC13, ZNF816, MFAP3, ZNF473, ZSCAN29, RP11-453N18.1, SMU1, LRRC40, MAP4K3, TDRD3, PANK1, MATR3, ZFAND4, TRAPPC13, ZNF260, CRHBP, H3C12, RBM12, CTC-559E9.12, ZNF730, GNAI3, RAP2A, TOGARAM1, H4C5,
DCUN1D1, TBL1XR1, TRIM71, RP11-467H10.1, ACTBP8, NODAL, COL19A1, CEP97, AFF2, ZNF845, EPC2, TMTC3, APOC4, PTPRD, H4C14, AGO1, DNAJA2, ZNF582, IPO5P1, ZBTB34, ZNF267, WTAP, CPN1, PRIMPOL, METTL14,
NANP, H3C13, ZNF443, ASCC3, KDM4C, PAIP1, RP5-1052I5.2, H3C7, PCGF6, H2BC6, TRIM24, ERICH6, CARMIL1, ARL4A, MED13, CCR9, H2BC10, LRTM1, CCNC, WDSUB1, HELQ, B3GALT1, OSBPL9, CCDC117, DNTTIP2,
PCDHAC1, ZNF507, SNX4, HNRNPLL, ZFP42, CDKAL1, RPL7L1P10, PRKD3, RP11-366M4.19, CDC42, HSPA4, NUP133, GLDC, SLC30A9, RP3-354N19.3, PDCL, RAB33B, ISCA1, CAVIN4, FAM209A, STRADB, DMXL1, CDC27, ZNF45, ZNF570,
ZZZ3, SPANXN1, RC3H2, NUP54, KLHL11, DYNC1LI1, PPP4R2, NRAS, PHTF1, CCDC141, LIN7C, H4C11, MTX3, ANGPTL5, HNRNPC, IL3, STXBP4, LRP2, AKAP5, CTD-3138B18.4, GAPVD1, VMA21, ZBTB14, FAT3, NR6A1,
LYSMD3, POMK, RP1-34B20.21, PSPC1, SBNO1, RP11-167N24.3, DDX6, H2BC13, CCNG1, RMP64, SETX, RBM15, GDAP2, AP000925.2, ARMH4, TRIM37, THAP9, ZNF287, PCTP, DHX57, PTBP2, MSANTD3-TMEFF1, NLRP13, ASB7, KCNJ13

Transcription factor: ZNF614 (zinc finger protein 614)
